# release from viral latency

Organism: Canis lupus familiaris
Source: Gene Ontology annotations
Aspect: biological process
Evidence codes: IEA electronic annotation

The process by which a virus begins to replicate following a latency replication decision (switch).

Genes annotated directly (1):
- JUN (Jun proto-oncogene, AP-1 transcription factor subunit): involved in, IEA

Identifier: GO:0019046
Parent terms: is a viral process; part of latent virus replication
